Organism: Homo sapiens
Source: miEAA, NPInter mature

microRNAs (12):
- hsa-miR-103a-2-5p
- hsa-miR-144-3p
- hsa-miR-15b-5p
- hsa-miR-16-1-3p
- hsa-miR-195-3p
- hsa-miR-409-5p
- hsa-miR-424-5p
- hsa-miR-425-5p
- hsa-miR-497-3p
- hsa-miR-503-3p
- hsa-miR-590-3p
- hsa-miR-6835-3p

microRNA set: TRAT1
